Organism: Homo sapiens
Source: Probes & Drugs

Targets (4):
- DHODH (dihydroorotate dehydrogenase (quinone)): biochemical pActivity 5.17
- NPC1 (NPC intracellular cholesterol transporter 1): biochemical pActivity 5.45
- RAB9A (RAB9A, member RAS oncogene family): biochemical pActivity 5.7
- RORC (RAR related orphan receptor C): biochemical pActivity 4.88

Compound: PD242623
